Organism: Drosophila melanogaster
Source: Alliance of Genome Resources disease annotations
Evidence codes: IEA electronic annotation

Associated genes (1):
- Irk3 (Inwardly rectifying potassium channel 3): implicated via orthology, IEA based on KCNJ1 (Hsa), Kcnj1 (Mmu)

Disease: Bartter disease type 2
A Bartter disease that has material basis in homozygous or compound heterozygous mutation in the potassium channel ROMK gene (KCNJ1) on chromosome 11q24.
Identifier: DOID:0110143
Synonyms: BARTS2; Bartter syndrome type 2; Bartter syndrome type 2 antenatal; Hyperprostaglandin E syndrome 2; HYPOKALEMIC ALKALOSIS WITH HYPERCALCIURIA 2, ANTENATAL; KCNJ1-RELATED CONDITION
Parent terms: is a Bartter disease
